NatA complex
Homo sapiens, Gene Ontology annotations

A conserved complex that catalyzes the transfer of an acetyl group to an N-terminal Ser, Ala, Gly, or Thr residue of a protein acceptor molecule. In Saccharomyces the complex includes Nat1p and Ard1p, and may contain additional proteins.

Identifier: GO:0031415
Synonyms: N-terminal acetyltransferase A complex
Parent terms: is a N-terminal protein acetyltransferase complex
Aspect: cellular component
Evidence codes: IBA biological aspect of ancestor; IDA direct assay; IEA electronic annotation; IPI physical interaction

Genes annotated directly (5):
- NAA10 (N-alpha-acetyltransferase 10, NatA catalytic subunit): part of, IPI PMID:15496142; IDA PMID:19480662; IPI PMID:19480662; IEA; 1 more
- NAA16 (N-alpha-acetyltransferase 16, NatA auxiliary subunit): part of, IDA PMID:19480662; IPI PMID:19480662; IBA; IEA
- NAA11 (N-alpha-acetyltransferase 11, NatA catalytic subunit): part of, IDA PMID:16638120; IPI PMID:16638120; IPI PMID:19480662; IEA; 1 more
- NAA50 (N-alpha-acetyltransferase 50, NatE catalytic subunit): part of, IDA PMID:16507339; IBA
- NAA15 (N-alpha-acetyltransferase 15, NatA auxiliary subunit): part of, IDA PMID:15496142; IPI PMID:15496142; IPI PMID:16638120; IBA; 1 more
